GO term: transitional two stage B cell differentiation
Species: Macaca mulatta
Database: Gene Ontology annotations
Description: The process in which immature B cells from the bone marrow acquire the specialized features of T2 stage B cells in the spleen. T2 stage B cells express CD23 but not CD21.
Identifier: GO:0002334
Synonyms: T2 stage B cell differentiation; transitional two stage B lymphocyte differentiation; transitional two stage B-cell differentiation; transitional two stage B-lymphocyte differentiation
Parent terms: is a transitional stage B cell differentiation
Aspect: biological process
Evidence codes: IEA electronic annotation

Genes annotated directly (1):
- TRAF3IP2 (TRAF3 interacting protein 2): involved in, IEA
